Organism: Homo sapiens
Source: ChEA3 tissue library, lung
Content: genes co-expressed with the factor in samples of this tissue

Co-expressed genes (300):
ST18 RIMBP2 KCNB2 RASSF6 KCNH8 UBE2QL1 PEX5L TAGLN3 KBTBD11 ASCL1 HEPACAM2 ELAVL4 ST8SIA3 BMX ANGPT2 NOL4 CLVS2 CBFA2T2 SEPTIN3 NKX2-2 TUBB2B RELN STXBP5L GRP ASXL3
SYT4 HES6 SCN3A MMRN1 KCNMB2 ISL1 POU3F2 SLIT1 SOWAHA DLX5 ADCY1 STMN1 KIF1A SOX1 KCNH7 CSRNP3 PLEKHG5 TOX3 TLL1 ADAM22 PLEKHG4B SPHKAP CLSTN2 HOXD3 GHRH
MEX3A PPM1E DDC CERS6 HOXD13 NKAIN2 SH3GL2 NEUROG3 GSTM3P1 RAB39A HOXD9 CDH22 TMEM178B TTBK1 TMOD2 ILDR2 PRR36 PHYHIPL AVIL PKHD1L1 CELF3 DNAJC6 KCNIP1 SV2B SBK1
GPR6 POU2F3 KRTAP5-3 SCG3 CBLN2 NXPH1 ABCC8 MAPK4 UNC79 KCNH5 FOXI1 ONECUT2 KALRN TIE1 ESPN NMU DPYSL5 CCP110 AC009336.19 KIF5A ACTL6B VN1R11P TMEM179 SEC11C FLT4
KLHL1 TBX1 CHN2 PDE2A MTMR7 HMGN2 LGI2 POU2AF2 BSN CRMP1 CHRNB2 INSM1 LINGO1 EPHA7 GNAT3 MARCKSL1 RP11-718L23.1 RNF182 HOXD10 ST6GALNAC3 TRIM36 RP11-618I10.1 RP11-477L16.2 CTD-2134P3.2 SLCO5A1
UGT2A2 RETNLB DTNA PSIP1 RET CHD7 SRSF1P1 ADD2 KLHL14 BCL7A FOXN4 MYLK2 MSTN COL22A1 ASCL2 LINGO2 TMEM74 SMAD9 KCNH2 CCKBR TRPM5 PDX1 CCNJ MAGEC1 LGALS14
MAGEB1 ZIC3 GPRC5B TGIF2LX IGSF21 NCAM1 GRIA2 ACTG1P22 AKAIN1 MYEF2 ST8SIA5 PRXL2A PLSCR4 PPFIA2 TCEAL2 LONRF2 GXYLT1P3 UBTFL3 SEMA6C BEX1 INA TMEM121B DPYSL3 ATP6V0CP2 FZD3
RIT2 B4GALNT4 TRIM24 GRM2 AMBN VENTXP5 IMPG1 IRAG2 KLHL23 SCGB1D2 CHD6 OLIG2 EPB41 KSR2 NCOA6 ENO2 GSK3B WNK3 ZNF532 POU2AF3 LNX1 TCEAL5 DLL1 TCF4 ADGRL3
RP11-306K13.1 TMEM151B USP41P DUSP26 VWA5B2 UGT2A1 FUT9 CACNA1B TMSB15A DCX MYO3A NLGN1 HCN3 SALL2 CNKSR3 PROSER1 HOOK1 KCNC1 ABCA4 C2CD4C DCLK1 PRL CBX5 TMEFF1 RPRD1A
RP11-272M24.2 RAB3IP B3GALT2 RGS13 RGS21 OGDHL KIF5C CCDC92B KCNA1 ARID1A CDK5R2 TPR EFEMP1 CA8 RP11-385J1.3 PCLO ZNF24 USP13 HDAC2 TENM4 PIANP PARP1 NELL1 TMEM132D SNX18P8
GPC2 ZMYM2 RAD21 GRIP1 PELI2 DLL3 BTBD3 RP11-655G22.2 HMX3 GPR12 PGBD5 LRRC14B H3-3A NXPH4 RNF144A IPO9 RP11-419C19.1 CELSR3 CEP97 SOX9 IL17RB ZBTB39 CDK5R1 TNKS ST8SIA2
CCDC177 TRBV23OR9-2 SLC13A3 SETBP1 STMN3 RP11-640N20.6 RIMS2 SLC2A12 FXYD6 PPEF2 RP11-313C15.2 VN1R12P KCNH3 CRACD HOXA10 TAS1R3 PGAP1 CTA-444M12.3 WSCD1 TOPBP1 TPGS2 HS6ST3 KIF1B ARHGAP32 IGSF9

Transcription factor: PROX1 (prospero homeobox 1)
